GOBP_POSITIVE_REGULATION_OF_CELLULAR_RESPIRATION
Mus musculus, MSigDB 2026.2.Mm, GO biological process

positive regulation of cellular respiration

Exact source: GO:1901857

Members (24):
Chchd4, Gm58354, Ifnar1, Ifng, Ifnlr1, Il10rb, Il4, Iscu, Mfn2, Myc, Myog, Nupr1, Oas1a, Oas1c, Oas1d, Oas1e, Oas1f, Oas1h, Opn3, Park7, Pink1, Prelid1, Sirt3, Vcp
